# BRD1

Organism: Homo sapiens
Source: miEAA, TransmiR Transcription factors precursor

microRNAs (133):
- hsa-let-7a-3
- hsa-let-7b
- hsa-let-7g
- hsa-let-7i
- hsa-mir-10392
- hsa-mir-10393
- hsa-mir-10396a
- hsa-mir-10399
- hsa-mir-103a-2
- hsa-mir-1233-1
- hsa-mir-1244-1
- hsa-mir-1248
- hsa-mir-1288
- hsa-mir-1291
- hsa-mir-1292
- hsa-mir-1302-11
- hsa-mir-1302-2
- hsa-mir-1302-3
- hsa-mir-1304
- hsa-mir-151a
- hsa-mir-15b
- hsa-mir-16-2
- hsa-mir-23a
- hsa-mir-24-2
- hsa-mir-26a-1
- hsa-mir-27a
- hsa-mir-2909
- hsa-mir-31
- hsa-mir-3115
- hsa-mir-3128
- hsa-mir-3136
- hsa-mir-3150a
- hsa-mir-3153
- hsa-mir-3155a
- hsa-mir-3177
- hsa-mir-3198-2
- hsa-mir-32
- hsa-mir-33a
- hsa-mir-3605
- hsa-mir-3610
- hsa-mir-3614
- hsa-mir-3615
- hsa-mir-3619
- hsa-mir-3620
- hsa-mir-3648-2
- hsa-mir-3651
- hsa-mir-3657
- hsa-mir-3677
- hsa-mir-3680-2
- hsa-mir-3908
- hsa-mir-3913-1
- hsa-mir-4296
- hsa-mir-4442
- hsa-mir-4444-1
- hsa-mir-4449
- hsa-mir-4469
- hsa-mir-4470
- hsa-mir-4473
- hsa-mir-4474
- hsa-mir-4485
- hsa-mir-4498
- hsa-mir-4515
- hsa-mir-4644
- hsa-mir-4657
- hsa-mir-4658
- hsa-mir-4669
- hsa-mir-4700
- hsa-mir-4753
- hsa-mir-4763
- hsa-mir-4782
- hsa-mir-4797
- hsa-mir-4804
- hsa-mir-548ar
- hsa-mir-548d-1
- hsa-mir-548s
- hsa-mir-558
- hsa-mir-5582
- hsa-mir-5690
- hsa-mir-5696
- hsa-mir-5699
- hsa-mir-5706
- hsa-mir-583
- hsa-mir-590
- hsa-mir-593
- hsa-mir-598
- hsa-mir-6090
- hsa-mir-612
- hsa-mir-613
- hsa-mir-616
- hsa-mir-619
- hsa-mir-636
- hsa-mir-6512
- hsa-mir-6514
- hsa-mir-6515
- hsa-mir-6727
- hsa-mir-6738
- hsa-mir-6741
- hsa-mir-6742
- hsa-mir-6764
- hsa-mir-6773
- hsa-mir-6775
- hsa-mir-6797
- hsa-mir-6805
- hsa-mir-6807
- hsa-mir-6816
- hsa-mir-6819
- hsa-mir-6821
- hsa-mir-6832
- hsa-mir-6835
- hsa-mir-6839
- hsa-mir-6842
- hsa-mir-6846
- hsa-mir-6847
- hsa-mir-6850
- hsa-mir-6859-1
- hsa-mir-6874
- hsa-mir-6875
- hsa-mir-6877
- hsa-mir-6892
- hsa-mir-6893
- hsa-mir-6894
- hsa-mir-6895
- hsa-mir-7-1
- hsa-mir-7110
- hsa-mir-7111
- hsa-mir-761
- hsa-mir-7705
- hsa-mir-7706
- hsa-mir-8063
- hsa-mir-8075
- hsa-mir-937
- hsa-mir-940
- hsa-mir-943
